Organism: Mus musculus
Source: Mouse Genome Informatics, Mammalian Phenotype annotations of single-gene genotypes

Genes whose perturbation gives this phenotype (1):
- Rarg (retinoic acid receptor, gamma): Rarg<tm1Ipc>/Rarg<tm1Ipc> PMID:8388780; Rarg<tm3.1Ipc>/Rarg<tm3.1Ipc> PMID:11857788; Rarg<tm1Blt>/Rarg<tm1Blt> PMID:7631783

Phenotype: squamous metaplasia of seminal vesicles
a benign non-cancerous transformation of the pseudostratified columnar epithelium lining the seminal vesicle(s) into stratified squamous epithelium; may occur in response to irritation or inflammation and involve keratinization
Identifier: MP:0013321
Parent terms: is a abnormal seminal vesicle morphology
